Streptococcus pneumoniae Hungary19A-6: curated Gene Ontology annotations
Source: UniProt-GOA
Evidence codes: ISS sequence or structural similarity

UDP-N-acetylglucosamine 1-carboxyvinyltransferase activity (molecular function, GO:0008760)
- murA1 (UDP-N-acetylglucosamine 1-carboxyvinyltransferase): enables, ISS

glycerol kinase activity (molecular function, GO:0004370)
- glpK (Glycerol kinase): enables, ISS

cytosol (cellular component, GO:0005829)
- murA1: located in, ISS

glycerol metabolic process (biological process, GO:0006071)
- glpK: involved in, ISS

peptidoglycan biosynthetic process (biological process, GO:0009252)
- murA1: involved in, ISS
